Organism: Bos taurus
Source: Gene Ontology annotations
Aspect: molecular function
Evidence codes: IBA biological aspect of ancestor; IEA electronic annotation; ISS sequence or structural similarity

Genes annotated directly (4):
- CCNT1 (cyclin T1): enables, ISS; IEA
- CDK9 (cyclin dependent kinase 9): enables, IEA; ISS
- HEXIM1 (HEXIM P-TEFb complex subunit 1): enables, ISS; IBA; IEA
- HEXIM2 (HEXIM P-TEFb complex subunit 2): enables, IBA; IEA; ISS

Genes annotated directly: enables, IEA (5):
CELF3 MEPCE DDX21 LARP7 CCNT2

GO term: 7SK snRNA binding
Binding to a 7SK small nuclear RNA (7SK snRNA).
Identifier: GO:0097322
Synonyms: 7SK small nuclear RNA binding
Parent terms: is a snRNA binding
